GO0032049 cardiolipin biosynthetic process
Mus musculus, miEAA, miRWalk GO mature

microRNAs (1):
mmu-miR-15a-5p
